retinal rod cell differentiation
Rattus norvegicus, Gene Ontology annotations

The process in which a relatively unspecialized cell acquires the specialized features of a retinal rod cell.

Identifier: GO:0060221
Parent terms: is a camera-type eye photoreceptor cell differentiation
Child terms with annotated genes: retinal rod cell development (14); retinal rod cell fate commitment (1)
Aspect: biological process
Evidence codes: IEA electronic annotation; IMP mutant phenotype; ISO sequence orthology; ISS sequence or structural similarity

Genes annotated directly (8):
- Bbs10 (Bardet-Biedl syndrome 10): acts upstream of or within, ISO
- Gnat1 (G protein subunit alpha transducin 1): acts upstream of or within, ISO | involved in, IEA
- Gnat2 (G protein subunit alpha transducin 2): acts upstream of or within, ISO | involved in, IEA
- Ndp (norrin cystine knot growth factor NDP): acts upstream of or within, ISO
- Ptn (pleiotrophin): involved in, IMP PMID:16914133
- Rorb (RAR-related orphan receptor B): acts upstream of or within, ISO
- Sox8 (SRY-box transcription factor 8): acts upstream of or within, ISO | involved in, ISS
- Sox9 (SRY-box transcription factor 9): acts upstream of or within, ISO | involved in, ISS

Further genes annotated to more specific terms (14):
- Ahi1 (Abelson helper integration site 1)
- Alms1 (ALMS1, centrosome and basal body associated protein)
- Bbs4 (Bardet-Biedl syndrome 4)
- Bhlhe23 (basic helix-loop-helix family, member e23)
- Casz1 (castor zinc finger 1)
- Ccdc66 (coiled-coil domain containing 66)
- Cfh (complement factor H)
- Naglu (N-acetyl-alpha-glucosaminidase)
- Nrl (neural retina leucine zipper)
- Ntrk2 (neurotrophic receptor tyrosine kinase 2)
- Rp1 (RP1, axonemal microtubule associated)
- Samd11 (sterile alpha motif domain containing 11)
- Samd7 (sterile alpha motif domain containing 7)
- Trpm1 (transient receptor potential cation channel, subfamily M, member 1)
